# interphotoreceptor matrix

Organism: Gallus gallus
Source: Gene Ontology annotations
Aspect: cellular component
Evidence codes: IEA electronic annotation

A specialized extracellularc matrix that surrounds the photoreceptors of the retina and lies between them and the apical surface of the retinal pigment epithelium. The IPM has been implicated in several important activities required for photoreceptor function and maintenance.

Genes annotated directly: located in, IEA (5):
GDF2, IMPG1, IMPG2, RBP4L, VCAN

Identifier: GO:0033165
Parent terms: is a specialized extracellular matrix
Child terms with annotated genes: cone matrix sheath (1)
